# peroxisomal membrane

Organism: Candida parapsilosis CDC317
Source: Gene Ontology annotations
Aspect: cellular component
Evidence codes: IEA electronic annotation

The lipid bilayer surrounding a peroxisome.

Genes annotated directly (1):
- CPAR2_205480 (uncharacterized protein): located in, IEA

Further genes annotated to more specific terms (1):
CPAR2_703010

Identifier: GO:0005778
Synonyms: peroxisome membrane
Parent terms: is a microbody membrane; part of peroxisome
Child terms with annotated genes: extrinsic component of intraperoxisomal membrane (1)
